MutLbeta complex binding
Canis lupus familiaris, Gene Ontology annotations

Binding to a MutLbeta mismatch repair complex.

Identifier: GO:0032406
Parent terms: is a mismatch repair complex binding
Aspect: molecular function
Evidence codes: IEA electronic annotation

Genes annotated directly (1):
- MCM9 (minichromosome maintenance 9 homologous recombination repair factor): enables, IEA
